Gene set: SC 560
Species: Homo sapiens
Database: Harmonizome dataset CTD Gene-Chemical Interactions
Description: A member of the class of pyrazoles that is 1H-pyrazole which is substituted at positions 1, 3 and 5 by 4-methoxyphenyl, trifluoromethyl and 4-chlorophenyl groups, respectively. Unlike many members of the diaryl heterocycle class of cyclooxygenase (COX) inhibitors, SC-560 is selective for COX-1. (Chemical Entities of Biological Interest Ontology, CHEBI_76274)
Link: http://ctdbase.org/detail.go?type=chem&acc=C115461
Set type: chemical
Association: gene-chemical associations by manual literature curation
Measurement: association by literature curation

Genes (29):
APP, PTGS2, CEBPB, CASP3, STAT3, BIRC5, IL1B, CEBPA, CCND1, CASP7, ATF3, PTGS1, CASP8, IL6, TNFRSF10A, MPO, BCL2, CCL2, GDF15, ALOX5, CYP19A1, NFKBIA, XIAP, BAK1, TIMP1,
MSX1, TNF, MAD2L1, NOS2
